Organism: Homo sapiens
Source: DSigDB
Evidence: text mining of abstracts

Genes named with it (193):
- FOXP3: PMID 20844003, 21429588, 21768398, 23835188, 21549432, 19733383
- TRAPPC9: PMID 22988519, 23279491, 21593475, 20663621, 24492857, 22365705
- HADHA: PMID 22752006, 22752006, 19220796, 21610087, 20421595, 22416080
- CPB1: PMID 23460276, 23938178, 23938178, 20529578, 20574914, 23429253
- LEPR: PMID 23153703, 24101399, 21632119, 20399211, 20399211, 22959515
- KISS1: PMID 24030945, 23331967, 23331967, 21273366, 21273366, 20424136
- PTK2B: PMID 21177478, 23827354, 23583603, 20462044, 20071559, 21047912
- PTGS1: PMID 22583354, 20601072, 23407384, 25021068, 20472116, 21396689
- MMP9: PMID 23744615, 22247959, 22247959, 22302680, 21617962, 21617962
- IGFBP1 (insulin like growth factor binding protein 1): PMID 21241379, 20623186, 21855991, 20378284, 21442536, 21442536
- NONO: PMID 23639881, 20403131, 21511531, 22279148, 22279148, 21771110
- AGT: PMID 21835454, 21755680, 22365701, 23464501, 23464501, 23698720
- IL3: PMID 20392833, 22885556, 21768398, 22529366, 21655158, 21366976
- PLXNA3: PMID 22818782, 20688366, 22105770, 19541434, 22972035, 19473790
- IFNA1: PMID 20032213, 21771110, 21755682, 22032897, 23489467, 23593454
- FOXO1 (forkhead box O1): PMID 23381604, 23574718, 21131554, 20610534, 22474110, 21760855
- GPX1: PMID 22574791, 21787707, 23877849, 22186333, 24679929, 21946071
- SLC6A3: PMID 21350928, 20093142, 22164129, 20357028, 20103740, 21166559
- PR@: PMID 21291521, 22125434, 20839085, 22538437, 22366506, 20861224
- IL2: PMID 24288743, 24975377, 24082463, 21768398, 20517889, 20517889
- NR4A1: PMID 21874116, 20501755, 22369929, 22684136, 21971899, 22996916
- NSG1: PMID 23574718, 21131554, 21138753, 19931389, 24674939, 23888956
- EREG: PMID 22133692, 20104427, 22092403, 22092403, 20403910, 20731179
- GNRH1: PMID 20348374, 20655426, 23021750, 22281339, 22281329, 20228240
- PGR: PMID 20642326, 22347156, 21955848, 21845731, 21185292, 20117174
- F9: PMID 20427318, 20623140, 23413687, 20881264, 24943295, 20613675
- IFNG: PMID 20352116, 20484740, 20720169, 20427761, 23317804, 23317804
- CYP21A2: PMID 23108200, 23917362, 24083158, 19338993, 22801236, 22873692
- GFAP: PMID 22483962, 20362573, 23318880, 21683086, 19693665, 19665548
- STAT3: PMID 23531596, 23572509, 21768398, 20618183, 23097472, 23097472
- CASP3: PMID 22578029, 21442536, 20797353, 20668507, 24305396, 22964137
- PARP2: PMID 24062568, 24062568, 20647696, 24516177, 24516177, 20197250
- ISYNA1: PMID 20155468, 22847916, 22847916, 20048043, 21977998, 21977998
- ERBB2: PMID 21826982, 20824324, 22219015, 20107892, 22178456, 23738399
- HSD11B2 (hydroxysteroid 11-beta dehydrogenase 2): PMID 23190557, 22262841, 23485106, 22564730, 22564730, 22564730
- CFB: PMID 20227527, 24218939, 24686181, 21040564, 24305316, 23702252
- MMP2 (matrix metallopeptidase 2): PMID 21767538, 24829031, 22247959, 22247959, 22302680, 22905471
- BRD2: PMID 20537624, 24606080, 20036087, 21930683, 22512020, 20800548
- IL10: PMID 20844003, 20153059, 21856019, 24975377, 21429588, 20508201
- ESR1: PMID 20433756, 22933427, 20104427, 20632465, 22959316, 24012679
- DDR2: PMID 22534048, 21245182, 20103457, 21115268, 22835821, 19951253
- ABCA1: PMID 20946537, 20026682, 20564127, 22127008, 21117950, 21161790
- HTT: PMID 21130792, 21130792, 21481100, 22154800, 21763405, 21683135
- CYP2B6: PMID 23794050, 23233063, 22498814, 21345661, 22592319, 22194603
- GCK: PMID 21715335, 24381428, 24082463, 21486935, 19771394, 22935157
- TSC1 (TSC complex subunit 1): PMID 21399893, 21353793, 20354353, 22911820, 22313737, 23820898
- PRRT2: PMID 23704996, 20132833, 21688266, 22449718, 21714841, 23136295
- HTR4: PMID 20816890, 21606641, 23110651, 23421417, 24882158, 20223238
- DKK1: PMID 22294752, 21546446, 21851939, 19955106, 19955106, 23258987
- MUC16: PMID 21866656, 20373934, 22496937, 22426487, 24006906, 23830901
- SLC25A20: PMID 22508316, 22295021, 22377905, 21981114, 21208471, 21362202
- FGF13 (fibroblast growth factor 13): PMID 23153420, 22733805, 21755680, 24287035, 24663155, 21689103
- F3: PMID 20728220, 22950907, 24839922, 22533537, 22487218, 22293425
- BMP2: PMID 20147733, 23313114, 20410205, 20410205, 22639972, 23393306
- ACKR5: PMID 24396391, 19933497, 19933497, 22014880, 21527503, 23034158
- PRLR: PMID 19304288, 21521814, 21521814, 23684968, 23106933, 23529757
- VIM: PMID 25049514, 22207433, 20237167, 20309580, 22122071, 21658244
- EPHB2: PMID 22265866, 20079401, 21968647, 20610540, 24479887, 24655548
- PAX3: PMID 24479887, 23996077, 23888956, 20501671, 19724954, 21922150
- ATP8A2: PMID 20079401, 20701969, 22195698, 21159850, 21209024, 22054214
- TNFSF11: PMID 20392833, 24337478, 21345282, 20445538, 22496457, 20864645
- CGB5: PMID 23949214, 24183986, 23972925, 22898017, 21269881, 22798632
- CAV3: PMID 22162638, 24515542, 22238363, 22579740, 21653896, 22698676
- PPARG: PMID 22241324, 21375772, 23106933, 21513798, 23521851, 21755680
- HIF1A: PMID 19881217, 19881217, 23521851, 24631040, 24855100, 22226573
- HLP: PMID 20172219, 22194603, 22194603, 23245955, 23276631, 23328895
- TP53: PMID 24023325, 23645775, 19956063, 24329781, 23321033, 22878818
- ROCK1 (Rho associated coiled-coil containing protein kinase 1): PMID 20378284, 24065058, 20074812, 19951253, 20233709, 20176077
- NR3C1: PMID 24459135, 24276461, 21047628, 22770649, 23080139, 23080139
- CCNB1: PMID 20397087, 22151798, 20390873, 21401293, 20452167, 21442537
- NR5A2: PMID 24366645, 20133449, 20133449, 23024262, 23024262, 23435367
- CSF2: PMID 21326603, 20875674, 20463938, 23461915, 23461915, 23510193
- ESR2: PMID 24623203, 20104427, 22142178, 20403910, 20678994, 20506473
- BDNF-AS: PMID 22732134, 22123169, 20134188, 20134188, 22552045, 21115268
- IL4: PMID 24975377, 23422356, 22110394, 20427761, 20427761, 21977998
- PTEN: PMID 23825654, 23313114, 22727345, 20813970, 23744837, 24265601
- OPTN: PMID 22827363, 23253141, 21651784, 21651784, 20889955, 23432871
- VEGFA: PMID 22367587, 22841939, 23075882, 22285751, 23307787, 20825587
- RNASEH2A: PMID 22545144, 22669741, 20190409, 23781168, 25073972, 25073972
- CCNL2: PMID 22367589, 23546605, 23106933, 22495888, 21798688, 21885231
- TACR2: PMID 20130264, 20702571, 20720261, 22750065, 22342838, 21115001
- SCN5A: PMID 20347079, 23019296, 20537624, 20420782, 22377153, 21493157
- BAX: PMID 24998155, 21171931, 20599333, 22785250, 24885667, 24746835
- MTR: PMID 22289667, 20381586, 22227825, 20227191, 24794311, 22212983
- IGF1: PMID 23021753, 23954035, 20406781, 22844349, 19951253, 22281334
- AFP: PMID 19951253, 22720075, 22720075, 22808059, 21029737, 21029737
- CDT1: PMID 22284221, 24256504, 22868178, 21187096, 22498814, 21885231
- TYRP1: PMID 20309569, 21755688, 21827764, 23367672, 24329781, 21196391
- ALB (albumin): PMID 23597263, 23323985, 21113843, 24115321, 23212835, 23890803
- IRF6: PMID 23906535, 23379349, 21722643, 24904290, 23313561, 21995525
- CXCL12: PMID 24739643, 23193972, 20720261, 24586072, 24586072, 21774929
- MAPK3: PMID 21145160, 21145160, 22210404, 21450990, 24314921, 22509542
- FST: PMID 21791180, 22285243, 23106933, 21846490, 20228378, 23536570
- FN1: PMID 22410256, 22713500, 20638582, 20148502, 19497023, 22733805
- NR3C2: PMID 20938431, 24479350, 23027466, 22067261, 22770649, 20207834
- MERTK: PMID 22154643, 22154643, 24099797, 20210774, 22495674, 22285849
- TNFRSF11A: PMID 21814026, 21345282, 24737168, 21964466, 20383121, 20881963
- SOD1: PMID 24356793, 21045166, 23101731, 21900685, 20667078, 23891729
- SULT2A1 (sulfotransferase family 2A member 1): PMID 24776621, 21140467, 24882158, 20507626, 22356824, 24713888
- LEP: PMID 23332855, 21917388, 24879767, 21081139, 23296817, 23853617
- MTRR: PMID 19539624, 24028379, 19576895, 21163260, 21185909, 20977928
- SHBG (sex hormone binding globulin): PMID 24344697, 19854759, 23036478, 20500105, 20827250, 19473182
- ZNF469: PMID 21295842, 23572255, 24663157, 23296817, 23141825, 22665663
- CRH: PMID 22734038, 24276461, 20437833, 23295904, 23454115, 20702571
- MTOR: PMID 23541542, 23337256, 20164688, 21907263, 22698676, 23050969
- CCL5: PMID 24492467, 21658938, 20926603, 23792783, 24486224, 24840644
- IL6 (interleukin 6): PMID 22276411, 22276411, 21924739, 22747921, 22122352, 22122352
- PRDX2: PMID 20171723, 20176077, 20553861, 20178799, 22863478, 22411564
- MPO: PMID 21113843, 22258627, 20469644, 20172683, 21242819, 21468571
- CYREN: PMID 22966452, 20393348, 23661294, 24925537, 23361612, 21793288
- PGRMC2: PMID 23763432, 22958265, 23140560, 24065878, 24065879, 22307145
- LIF (LIF interleukin 6 family cytokine): PMID 23407384, 23409146, 22198945, 23153702, 22544575, 20450754
- GJA1: PMID 22697126, 20149142, 20149142, 23926521, 23926521, 21767601
- POLD4: PMID 22747921, 23153693, 24479887, 22345431, 22048988, 20206230
- ACP2 (acid phosphatase 2, lysosomal): PMID 22740122, 23362001, 22354039, 20176077, 20431248, 23926286
- SERPINB2: PMID 24114008, 24114008, 20218781, 22467324, 23103014, 23485561
- EGFR: PMID 21761335, 22394363, 23267983, 23267968, 24515648, 24810441
- CYP17A1: PMID 21458522, 23131501, 22952145, 22952145, 20401453, 23992423
- GINS1: PMID 24105476, 24105476, 23412097, 20720169, 20720169, 23954356
- RB1: PMID 21952082, 22150285, 24302725, 22847011, 24656887, 21760855
- IL27: PMID 23464355, 23464355, 23203561, 22233829, 24448601, 24448601
- IL1B: PMID 24163150, 25021068, 24829031, 20070862, 20070862, 20864645
- MYC: PMID 20861224, 22396492, 24573201, 22403396, 22430491, 24971353
- POMC: PMID 20431270, 23374328, 20187090, 20158297, 21123962, 23874274
- AKR1B1: PMID 24762958, 24911891, 20364341, 22040000, 23229004, 23481223
- INS: PMID 22233774, 20109477, 23318859, 21448845, 23461756, 22106944
- CYP11A1: PMID 23358866, 23656912, 22842198, 20531483, 23555723, 23555723
- CD34 (CD34 molecule): PMID 22832110, 19902226, 21051287, 22937380, 23296988, 20309580
- SRD5A1: PMID 24136781, 23183084, 21947678, 23173718, 21232532, 24085821
- NELFCD: PMID 23661874, 20175004, 20092949, 23422356, 22052007, 25071722
- SLC7A1: PMID 20378285, 22258627, 21787707, 20469644, 24632653, 20012268
- DAND5: PMID 23086770, 20124487, 19728174, 24060634, 22020934, 21184768
- EGF: PMID 23738706, 23892409, 22708378, 22106944, 24725360, 23621182
- SGSM3: PMID 23245558, 20096719, 20026682, 21883507, 20452167, 22455442
- HSD11B1: PMID 21518957, 20379774, 24379312, 23278477, 23264615, 20807164
- PALS2: PMID 20133449, 22429647, 22429647, 19741208, 21570467, 19822634
- PTGES: PMID 23358866, 20591333, 21480431, 21791175, 23358309, 19934344
- CYGB: PMID 24429677, 21388459, 24813673, 23794050, 23740946, 21204827
- HSD3B1: PMID 24700587, 23992423, 23110691, 21798688, 21885231, 20138115
- SIL1: PMID 21175392, 22367589, 22497342, 24147854, 23188540, 23108200
- KDR: PMID 23307787, 22673205, 24220363, 22365696, 24209507, 24357663
- NCOA3: PMID 20678994, 23474438, 21513798, 21995950, 20008003, 21311177
- CD44: PMID 20632465, 24395108, 23159610, 23630333, 24008095, 21933879
- SLC25A16: PMID 23392770, 20638131, 19131054, 20450754, 21074015, 24060634
- S100A6: PMID 22083231, 21952082, 22150285, 22847011, 21760855, 23996077
- IGFBP3: PMID 20406781, 21148780, 23607981, 21968765, 22639808, 24713166
- EDN1: PMID 20484870, 21824440, 21824440, 23545163, 23592430, 21613576
- PNPLA3: PMID 22391295, 20047754, 22260690, 21972480, 24099689, 24790602
- TLR4: PMID 22314502, 24531997, 22546503, 22014880, 24128422, 21518785
- DECR1: PMID 24747772, 21767854, 21126273, 21299452, 22621406, 22605340
- WNT4: PMID 21163860, 20445538, 20371632, 22835934, 22238285, 21652061
- CXXC1: PMID 20981331, 21079662, 23852023, 21375772, 20705772, 23870190
- CDH2: PMID 19968837, 22593467, 23962793, 23996076, 22847191, 21693674
- IGLL3P: PMID 20022436, 23043946, 24287041, 23666420, 21472815, 24359053
- AURKB: PMID 23756349, 21945472, 24395108, 20855655, 24797630, 24734101
- KRT6B: PMID 22959457, 20032628, 24622342, 19845883, 22569710, 24054286
- GYPE: PMID 24140206, 24140206, 22115498, 22115498, 19392666, 23000043
- ETFB: PMID 23845471, 20526269, 19899128, 21854459, 20968159, 20968159
- GGH: PMID 21338801, 21081139, 21618141, 22380007, 21854929, 21848445
- EFEMP2: PMID 21464608, 20728220, 22508316, 24460450, 20349157, 22283602
- BRCA1: PMID 24442344, 21263043, 21524569, 22496457, 22614657, 20028858
- STAR: PMID 21600908, 22281086, 21072679, 23110691, 22003899, 22498814
- ICAM1: PMID 21448983, 22634905, 21971309, 23297413, 23297413, 21242819
- TAOK1: PMID 22196717, 20406326, 20826536, 23209664, 23720426, 24746835
- NR5A1: PMID 20133449, 20133449, 23650189, 23650189, 23291911, 23291911
- LDHA: PMID 24675828, 22964137, 24833972, 23542439, 24518203, 20488217
- BMP15: PMID 19875899, 24305297, 24305297, 22825968, 22825968, 24885667
- CD4 (CD4 molecule): PMID 24054944, 24088680, 23458102, 21429588, 20814751, 20515802
- CYP2C8 (cytochrome P450 family 2 subfamily C member 8): PMID 24678481, 24368832, 22842198, 20946537, 24700587, 25102061
- OXTR: PMID 20553942, 21529918, 22697126, 20376529, 22175022, 23966904
- HBB: PMID 21122841, 22213774, 22285395, 21271162, 24241072, 22250946
- HSD17B1: PMID 21050889, 20431249, 24303814, 24303814, 23898489, 24136781
- FOXA1: PMID 22545144, 19946260, 22313737, 22313737, 24549642, 19772891
- PCNA: PMID 24075369, 23529937, 22151798, 22151798, 20399211, 23093490
- TNF: PMID 22687885, 20961721, 24423637, 22052007, 22052007, 23678544
- BCL2: PMID 23621182, 21469974, 20607743, 23554793, 22101240, 21882229
- GDF9: PMID 22190081, 23813589, 23954356, 24305297, 24305297, 22825968
- PGF: PMID 20022363, 21388756, 20358403, 20416942, 20833423, 20494432
- IGLL2P: PMID 20164696, 23444048, 23665049, 23846160, 20494432, 24463661
- DES: PMID 22832110, 24772927, 20381982, 22537545, 20827252, 22937380
- CD55: PMID 22990696, 22990696, 24798165, 23402020, 23402020, 22207433
- NANS: PMID 23465721, 23439105, 23148248, 24094698, 24802040, 24305396
- FSHR: PMID 24285717, 20086006, 20138115, 20403128, 20064870, 20362970
- IGF2: PMID 20406781, 23521851, 24848607, 20522481, 22085906, 21168492
- HLA-J: PMID 22127245, 23301425, 22490650, 22490650, 20508201, 20052552
- IGLL1: PMID 21856917, 23016508, 21475623, 22940119, 21501171, 21480431
- SCARB1: PMID 21531995, 22261999, 20404351, 24552399, 21427060, 23133512
- PRL: PMID 21055888, 20367533, 21812980, 22079332, 22951148, 20688125
- CDKN2A: PMID 24329781, 23574718, 23427405, 20530431, 21933879, 21922150
- PGRMC1: PMID 22341631, 23763432, 21371489, 20144686, 21131300, 21131300
- HP: PMID 22585788, 24290816, 21356584, 21094748, 22883439, 22459832
- KRT5: PMID 21874107, 23392436, 23708665, 23708665, 20818337, 23412770
- CSH1: PMID 22279148, 20463357, 23160802, 23160802, 19131054, 20103740

Compound: progesterone
